Organism: Homo sapiens
Source: Rat Genome Database disease ontology annotations
Evidence codes: IAGP association of genotype and phenotype

Genes annotated directly (1):
- FLI1 (Fli-1 proto-oncogene, ETS transcription factor): IAGP from ClinVar PMID:25741868

Disease: Jacobsen Syndrome
A chromosomal deletion syndrome that is characterized by growth retardation, psychomotor retardation, distinctive facial features, skeletal abnormalities, and isoimmune thrombocytopenia that has material basis in deletion of terminal chromosome 11q.
Identifier: DOID:0111723
Synonyms: 11q23 deletion disorder; 11q deletion disorder; 11q deletion syndrome; 11q terminal deletion disorder; chromosome 11q deletion syndrome; Jacobsen distal 11q deletion syndrome
Parent terms: is a chromosomal deletion syndrome; is a thrombocytopenia
